Organism: Homo sapiens
Source: Harmonizome dataset GeneSigDB Published Gene Signatures
Set type: PubMedID
Association: gene-PubMedID associations by PubMedID of publication reporting gene signature
Measurement: association by data aggregation

Genes (321):
ADAMTS1, ADAMTS15, ADD3, ADGRA2, AKAP9, ALDH3B1, ALDOC, ALPL, ANGPTL4, ANKRD11, ANKRD2, ANTXR1, ANXA8, APOD, AQP5, AQP8, ARC, AREG, ASTE1, ATP8A2, B3GALT5, BCL2A1, BCL2L14, BEND5, BKGD,
C1QTNF12, C3, CA2, CA6, CADPS2, CALML3, CAMK2N1, CAPZA2, CAV2, CCDC106, CCDC34, CCND1, CDS1, CFAP100, CFAP20DC, CFB, CFTR, CHL1, CHMP4B, CHN2, CHRNA10, CLCA2, CLDN10, COL11A1, COL1A2,
COL3A1, COMP, CPM, CRACDL, CRIP1, CRLF1, CRYBG3, CSN1S1, CSN1S2AP, CTSC, CTTNBP2, CYP26B1, CYP2F1, CYP3A5, CYS1, DCN, DCTD, DDAH2, DDB2, DDX46, DLX1, DLX2, DNAJB8, DUOX2, ECM1,
ECRG4, EFEMP1, EIF3A, ELAPOR1, ELF4, EMILIN1, ERO1B, EXTL1, FABP4, FABP5, FAM110D, FAM20A, FASN, FBLN2, FBXO21, FLI1, FLRT3, FOXF2, FRAS1, FRMD3, FUS, FXYD3, G0S2, GAS2, GLYCAM1,
GNMT, GOLM1, GOLT1B, GPC1, GRAMD1B, GSTA4, HEPH, HLA-DMB, HLA-DQA1, HLA-DQB1, HLA-DRB5, HMGA2, HOMER2, HOXA5, HOXA7, HP, HPGD, HS3ST1, HSPA1A, HTATSF1, HTRA1, HUNK, ICA1L, ICOS, ID1,
ID4, IFITM1, IGDCC4, IGF2BP2, IGF2R, IGFBP2, IL15, IL27RA, IL2RG, ILF2, INMT, INSL6, IRX5, ITGA6, ITGB4, ITM2A, KHDRBS3, KLC3, KLF2, KLK3, KLK6, KNG1, KREMEN1, KRT13, KRT23,
KRT25, LAMA4, LAMB1, LAMB3, LAMC2, LBP, LEF1, LGALS7, LMTK1, LONRF3, LPAR3, LRRC28, LTB, LTF, LY6D, LYZ, MAGEH1, MANSC1, MATN2, MDK, MELTF, MET, MFHAS1, MGAM, MGAT3,
MOXD1, MPC1, MRC1, MS4A8, MSL3B, MSLN, MTNR1A, MUC20, MUC4, MXRA7, MYOC, NAA38, NFE2L3, NFIX, NGEF, NHSL1, NICN1, NIPSNAP2, NOTCH4, NPFFR2, NPM3, NQO1, NR2F1, NTNG1, NTRK2,
OGFRL1, OR8G5, PCDHB14, PDIK1L, PER2, PFN2, PGK2, PHLDA1, PIPOX, PIR, PITPNC1, PKP1, PLAC8, PLBD1, PLEKHB1, PLEKHN1, PLIN2, PLXDC2, PMAIP1, PON3, PPARGC1A, PPP1R14C, PROP1, PROS1, PRSS3,
PSORS1C2, PTGES, PTGS1, PTHLH, PTPRZ1, PTX3, PYCARD, RASSF2, REXO2, RGMA, RIPPLY3, RNASE6, RNF128, RPRD1A, RPS14, RRAGD, S100A8, S100A9, S100B, SAA1, SAA2, SCD, SCRN1, SDC2, SEL1L3,
SEMA3B, SERPINB5, SFRP2, SFTPD, SFXN3, SH3PXD2B, SHISA2, SHLD1, SIN3B, SIX1, SLC14A1, SLC14A2, SLC15A2, SLC16A3, SLC25A17, SLC2A6, SLC30A2, SLC39A4, SLC5A8, SLC6A15, SLC7A5, SLCO4A1, SLFN12, SLFN12L, SMPDL3A,
SNORC, SPARCL1, SPATA19, SPIB, SPRY1, SSBP4, ST7, STX11, SULF1, SULT1E1, SYT10, SYT6, THBD, THOC3, TIAM1, TMEM270, TMEM37, TMEM40, TNC, TNFAIP2, TNFRSF19, TNRC6B, TNS2, TP63, TPST2,
TRPV6, TSC22D3, TSPAN1, TSPAN12, TSPAN8, TTPA, TWIST1, UBE2M, UGT2B10, ULK1, VCAM1, VN1R4, VOPP1, VPS33B, WIF1, WWP2, XIST, ZBTB20, ZBTB46, ZNF286A, ZNF521

Gene list: 18394172-S4GeneList
Study: PMID:18394172
Link: http://genesigdb.org/genesigdb/signaturedetail.jsp?signatureId=18394172-S4GeneList
